GO term: muscle structure development
Species: Caenorhabditis elegans
Database: Gene Ontology annotations
Description: The progression of a muscle structure over time, from its formation to its mature state. Muscle structures are contractile cells, tissues or organs that are found in multicellular organisms.
Identifier: GO:0061061
Parent terms: is a animal gross anatomical part developmental process
Child terms with annotated genes: muscle organ development (30); somatic muscle development (1); muscle cell differentiation (65); myoblast differentiation (2)
Aspect: biological process
Evidence codes: IBA biological aspect of ancestor; IEA electronic annotation; IMP mutant phenotype; ISS sequence or structural similarity

Genes annotated directly (5):
- ZK1321.4 (PDZ domain-containing protein): involved in, IBA
- sem-4 (Spalt-like protein sem-4): involved in, IEA
- ltd-1 (Lim and transglutaminase domain protein ltd-1): involved in, ISS PMID:12204272
- alp-1 (LIM zinc-binding domain-containing protein;PDZ and LIM domain protein Zasp): involved in, IBA
- pxl-1 (Paxillin homolog 1): involved in, IMP PMID:21633109

Further genes annotated to more specific terms (89):
pat-4, atn-1, pat-6, sem-5, tnt-2, unc-45, unc-94, cul-3, tbx-2, mom-4, csk-1, ceh-20, cst-1, dgn-1, unc-78, ptp-2, rnf-5, pxn-2, pop-1, mlc-1, ceh-22, tnt-3, unc-82, stn-1, pat-10,
egl-15, unc-27, unc-105, unc-53, unc-15, gon-1, glp-1, unc-54, tmd-2, sorb-1, unc-98, pat-3, unc-22, unc-23, fer-1, soc-2, pal-1, let-60, mel-26, unc-89, unc-96, dys-1, aipl-1, hlh-1, hcp-2,
myo-1, igdb-1, igdb-2, dgn-2, smu-1, pfn-2, emb-9, dyb-1, slo-1, myo-3, tnt-4, sgcb-1, rho-1, myo-2, unc-62, pfn-3, myo-6, F53E2.2, unc-97, eff-1, smu-2, sem-2, sgn-1, pha-2, spon-1,
myo-5, unc-52, lit-1, mei-1, ubc-9, pxn-1, tbx-35, nmy-3, dyc-1, unc-112, mup-2, ceh-51, mls-1, fli-1
